# VER-49009

Organism: Homo sapiens
Source: Probes & Drugs

Targets (11):
- CDK2 (cyclin dependent kinase 2): biochemical pActivity 5.2
- CSF1R (colony stimulating factor 1 receptor): biochemical pActivity 5.9
- HSC82: biochemical pActivity 6.85
- HSP90AA1 (heat shock protein 90 alpha family class A member 1): biochemical pActivity 7.36
- HSP90AB1 (heat shock protein 90 alpha family class B member 1): biochemical pActivity 7.36
- PIM1 (Pim-1 proto-oncogene, serine/threonine kinase): biochemical pActivity 5.6
- PRKD2 (protein kinase D2): biochemical pActivity 5.8
- PRKD3 (protein kinase D3): biochemical pActivity 5.8
- ROCK1 (Rho associated coiled-coil containing protein kinase 1): biochemical pActivity 5.4
- ROCK2 (Rho associated coiled-coil containing protein kinase 2): biochemical pActivity 5.6
- RPS6KA3 (ribosomal protein S6 kinase A3): biochemical pActivity 5.5
